# Striated muscle thin filament

Organism: Homo sapiens
Source: Enrichr library Jensen COMPARTMENTS
Set type: proteins located in a subcellular compartment
Resource: http://compartments.jensenlab.org/

Genes (20):
TMOD2, TNNI1, TNNI3, TNNC2, ACTA1, TNNT1, TNNC1, TMOD3, TMOD1, TMOD4, TPM4, TTN, LMOD2, TPM2, TNNT3, TNNT2, TPM3, LMOD1, TPM1, LMOD3
